Organism: Homo sapiens
Source: Probes & Drugs

Targets (13):
- LMNA (lamin A/C): biochemical pActivity 4.6
- GMNN (geminin DNA replication inhibitor): biochemical pActivity 4.95
- PTPN11 (protein tyrosine phosphatase non-receptor type 11): biochemical pActivity 6.5
- TDP1 (tyrosyl-DNA phosphodiesterase 1): biochemical pActivity 4.65
- PPP5C (protein phosphatase 5 catalytic subunit): biochemical pActivity 5.55
- PPP1CC (protein phosphatase 1 catalytic subunit gamma): biochemical pActivity 5.7
- TFPI2 (tissue factor pathway inhibitor 2): biochemical pActivity 6.01
- PPP1CA (protein phosphatase 1 catalytic subunit alpha): biochemical pActivity 5.46
- PPM1B (protein phosphatase, Mg2+/Mn2+ dependent 1B): biochemical pActivity 5.7
- AMPC: biochemical pActivity 5.25
- PPP2R1A (protein phosphatase 2 scaffold subunit Aalpha): biochemical pActivity 4.16
- PMP22 (peripheral myelin protein 22): biochemical pActivity 4.12
- KDM4E (lysine demethylase 4E): biochemical pActivity 4.5

Compound: NORCANTHARIDIN
